# double-stranded RNA adenosine deaminase activity

Organism: Mus musculus
Source: Gene Ontology annotations
Aspect: molecular function
Evidence codes: EXP inferred from experiment; IBA biological aspect of ancestor; IDA direct assay; IEA electronic annotation; ISO sequence orthology; ISS sequence or structural similarity

Catalysis of the reaction: adenosine + H2O = inosine + NH4+, in a double-stranded RNA molecule.

Genes annotated directly (6):
- Adarb1 (adenosine deaminase, RNA-specific, B1): enables, EXP PMID:33100268; IEA; IBA; ISO; 1 more
- Adarb2 (adenosine deaminase, RNA-specific, B2): enables, IBA
- Adad1 (adenosine deaminase domain containing 1): enables, IBA
- Adad2 (adenosine deaminase domain containing 2): enables, IBA
- Adar (adenosine deaminase, RNA-specific): enables, IDA PMID:12954622; IEA; ISO; IBA
- Zbp1 (Z-DNA binding protein 1): enables, IEA

Shown not to apply (1):
- Adarb2 : enables, ISS

Identifier: GO:0003726
Parent terms: is a deaminase activity
